# TFAP2C (transcription factor AP-2 gamma)

Organism: Homo sapiens
Source: ChEA3 tissue library, breast
Content: genes co-expressed with the factor in samples of this tissue

Co-expressed genes (300):
CDC50B SMARCD2 SLC9A2 VAPB NELFCD PRMT6 RAB15 KRT18 TBC1D30 FOXA1 RNF114 ZMYND11 MSX2 GRHL2 EMP2 TRIM37 PPP1R3D PSMD6 MREG CSTF1 GPR27 KRT19 RPS6KB1 MYO5C ZNF217
CDH1 GPD1L HMGN1 NBN FAM120AOS KRT8 CNNM4 ATP9A HEATR6 ISOC1 HIPK1 GID8 CXXC5 FBP1 ZNF572 CPNE3 APPBP2 GSE1 RNF223 USP32 CEP15 HENMT1 THOC7 RAB22A ZBTB42
BOLA1 PPM1D EPCAM AP1M2 BCAS3 DYNLL2 NCOA3 LRRC1 RNF139 GPR160 CDYL2 TBX2 THEM6 DCLRE1B BCAS2 RAB3D TDRKH PRPF6 SETD3 CACNG4 ENSA CBX2 CYB561 SAPCD2 MAGEF1
AIF1L BRIP1 SIKE1 YTHDF1 CCDC47 ATXN7L3B SPATA2 GREB1 ESRP2 LARGE1 GNAS CSDE1 AP1G1 RMI2 STRBP RMDN1 SLC35A1 BAG5 TTC39A RTF2 DDX23 NHLRC1 DBNDD1 PRELID3B ZNF12
INHBB ZNF687 DLX3 STARD10 NRCAM PLEKHF2 COIL FTSJ3 FRAT2 TUBD1 INTS2 LRRC37A16P DSCAM ANXA9 PSPC1 ADRA2C KIF22 PPM1H APH1A C17orf58 ATMIN SPTSSB LPCAT1 ZDHHC23 MAP7
DHX40 SLC66A3 MOAP1 RPL30 TLK2 PCDHA11 ZNRF1 NDUFB9 JADE3 DIDO1 DPM1 FAM174B TM7SF2 CBFA2T3 LSM14B LYSET ANGEL1 TOP2B ASCL2 EPB41L5 GPHRB OTUD6B TDH NRAS TPD52L1
SETDB1 OSGIN2 ABAT DERL1 SPOPL ADNP CERS2 P2RY2 BAMBI IL17D TSPYL5 TIMELESS TYW2 SEPHS2 MAZ JPT2 ZNF48 TACO1 IGSF3 SMG8 ABHD11 ERBB3 ZNF512B ZFP62 NEBL
AKT1 CNOT11 PFDN4 MED13 BMP7 EIF4B RP3-382I10.7 TSPYL1 NMD3 MRPL9 SUMO3 HPDL MAL2 B3GALNT1 TINCR VSIG10 OCLN CCDC170 CLTC TAF11 USP7 PTPA CHD6 ZFP1 AMIGO1
SULT2B1 PCDHA7 TPTE MTMR4 RRN3 DDX42 ADAMTS19 DNPEP RCC2 NUP210 DCAF7 TDG MBTPS1 N4BP3 SULF2 ATP2C2 CTCF PPP4C SYTL2 CLDN4 PPP1R15B OVOL1 RAE1 KDM5B UBFD1
SKIC8 KCNK13 TMBIM6 CPT1A PKP4 MCCC2 IQANK1 CAND1 RAD51C DLG3 FTCDNL1 GTF2IP4 LEO1 TBK1 MKS1 IDH2 DCTPP1 RAD23B EIF3C HOXC13 AC240274.1 PRRT3 ZNF138 PPP1R13B IQCE
ZNF629 YBX2 ATP6V1G1 SMIM14 ALDH5A1 UBE4A RBAK CGN ANKRD18EP FREM2 ATAD2 TAF4 GOLT1A GLUD2 SDHAP3 CH507-9B2.3 CHMP1A TRAPPC6A TDRD5 DARS2 KBTBD7 SLC5A6 RABGAP1 DOLPP1 CBX8
DNAJC22 AMZ1 RPS9P1 E2F6 GCH1 ZBTB26 MACROD1 SKA2 ACOT4 SF3B3 EEF1A2 KRT18P28 CLDN7 RMND5B NOL11 ERI2 ZNF75D USP10 ZNF664 TSPAN15 PSMC5 G6PD BCAS1 IPO4 GLE1
